# tyrosinase activity (GO:0004503)

Organism: Rattus norvegicus
Source: miEAA, GO Annotations indirect mature

microRNAs (1):
- rno-miR-101a-3p
